phenylketonuria
Mus musculus, Rat Genome Database disease ontology annotations

An amino acid metabolic disorder that is characterized by a mutation in the gene for the hepatic enzyme phenylalanine hydroxylase (PAH), rendering it nonfunctional.

Identifier: DOID:9281
Synonyms: atypical phenylketonuria; atypical PKU; BH4 deficiency; classical phenylketonuria; Folling's disease; Folling Disease
Parent terms: is a Metabolic Brain Diseases, Inborn; is a amino acid metabolic disorder
Child terms with annotated genes: BH4-deficient hyperphenylalaninemia C (1); BH4-deficient hyperphenylalaninemia D (1); BH4-deficient hyperphenylalaninemia A (2); BH4-deficient hyperphenylalaninemia B (2); HYPERPHENYLALANINEMIA, MILD, NON-BH4-DEFICIENT (1); Maternal Phenylketonuria (2); Hyperphenylalaninemia, BH4-Deficient, due to Partial PTS Deficiency (1)
Evidence codes: IAGP association of genotype and phenotype; IEP expression pattern; ISO sequence orthology

Genes annotated directly (14):
- Qdpr (quinoid dihydropteridine reductase): ISO from ClinVar PMID:10408783; ISO PMID:2116088; ISO from CTD PMID:25526675
- Cat (catalase): ISO PMID:23232760
- Pah (phenylalanine hydroxylase): IAGP from MouseDO; ISO from CTD; ISO from OMIM; 17 more
- Slc7a5 (solute carrier family 7 (cationic amino acid transporter, y+ system), member 5): ISO from ClinVar
- Col1a1 (collagen, type I, alpha 1): ISO from ClinVar PMID:25741868
- Grin2b (glutamate receptor, ionotropic, NMDA2B (epsilon 2)): IEP PMID:16153867
- G6pdx (glucose-6-phosphate dehydrogenase X-linked): ISO PMID:24488205
- Pi4ka (phosphatidylinositol 4-kinase alpha): ISO from ClinVar
- Nsun2 (NOL1/NOP2/Sun domain family member 2): ISO from ClinVar PMID:25741868
- Hnf1a (HNF1 homeobox A): IAGP from MouseDO
- Pts (6-pyruvoyl-tetrahydropterin synthase): ISO PMID:8178819
- Nefh (neurofilament, heavy polypeptide): ISO PMID:7507064
- Pcbd1 (pterin 4 alpha carbinolamine dehydratase/dimerization cofactor of hepatocyte nuclear factor 1 alpha (TCF1) 1): ISO from ClinVar
- Cast (calpastatin): IEP PMID:15863237

Further genes annotated to more specific terms (3):
Dnajc12 Gch1 Psph
